Disease: Phencyclidine-Related Disorders
Species: Homo sapiens
Database: DisGeNET, all sources
UMLS: C0236742
Class: Mental or Behavioral Dysfunction

Score 0.3 or more (7):
- CALM1 (calmodulin 1)
- CALM2 (calmodulin 2)
- CAMK2B (calcium/calmodulin dependent protein kinase II beta)
- SCARB1 (scavenger receptor class B member 1)
- FDFT1 (farnesyl-diphosphate farnesyltransferase 1)
- APOL2 (apolipoprotein L2)
- GCC1 (GRIP and coiled-coil domain containing 1)
